Organism: Drosophila melanogaster
Source: Gene Ontology annotations
Aspect: biological process
Evidence codes: IMP mutant phenotype

Genes annotated directly (1):
- RNaseMRP:RNA (Ribonuclease MRP RNA): involved in, IMP PMID:20855541

GO term: endonucleolytic cleavage of tetracistronic rRNA transcript (SSU-rRNA, 5.8S rRNA, 2S rRNA, LSU-rRNA)
Endonucleolytic cleavage of a pre-rRNA molecule originally produced as a tetracistronic rRNA transcript that contains the Small SubUnit (SSU) rRNA, the 5.8S rRNA, 2S rRNA, and the Large SubUnit (LSU) rRNA, in that order, from 5' to 3' along the primary transcript. Primary ribosomal RNA transcripts with four genes, in this order, are produced in the nuclei of D. melanogaster as well as in those of other dipteran species.
Identifier: GO:0000483
Parent terms: is a rRNA processing
